Gene list: PMC8046804-41467 2021 22478 MOESM11 ESM.xlsx-Del AA-TCGA-Unnamed 30 TEAD1
Species: Homo sapiens
Database: Enrichr library Rummagene transcription factors
Study: PMC8046804
Set type: gene sets mined from supplementary tables of open-access papers
Resource: https://rummagene.com/

Genes (193):
AKAP11, ALG11, ALG5, ALOX5AP, AMER2, ARL11, ATP12A, ATP7B, ATP8A2, B3GLCT, BRCA2, C1QTNF9, C1QTNF9B, CAB39L, CBY2, CCDC122, CCDC169, CCDC169-SOHLH2, CCDC70, CCNA1, CDADC1, CDK8, CDX2, CKAP2, CNMD,
COG3, COG6, CPAP, CPB2, CRYL1, CYSLTR2, DCLK1, DGKH, DIAPH3, DLEU7, DNAJC15, EBPL, EEF1AKMT1, ELF1, ENOX1, EPSTI1, ERICH6B, ESD, EXOSC8, FAM124A, FAM216B, FGF9, FLT1, FLT3, FNDC3A,
FOXO1, FREM2, FRY, GJA3, GJB2, GJB6, GPALPP1, GPR12, GSX1, GTF2F2, GTF3A, HMGB1, HNRNPA1, HNRNPA1L2, HNRNPA1L3, HSPH1, HTR2A, IFT88, IL17D, INTS6, ITM2B, KATNAL1, KBTBD7, KCNRG, KCTD4,
KL, KPNA3, LACC1, LATS2, LCP1, LHFPL6, LNX2, LPAR6, LRCH1, MAB21L1, MED4, MEDAG, MICU2, MIPEP, MPHOSPH8, MRPL57, MRPS31, MTIF3, MTMR6, MTRF1, MTUS2, N4BP2L1, N4BP2L2, NAA16, NBEA,
NEK3, NEK5, NHLRC3, NUDT15, NUFIP1, NUP58, OLFM4, PABPC1, PABPC3, PAN3, PARP4, PCDH17, PCDH20, PCDH8, PCDH9, PDS5B, PDX1, PHF11, POLR1D, POMP, POSTN, PROSER1, PSPC1, RASL11A, RB1,
RCBTB1, RCBTB2, RFC3, RFXAP, RGCC, RNASEH2B, RNF17, RNF6, RPL21, RUBCNL, RXFP2, SACS, SAP18, SERP2, SERPINE3, SERTM1, SETDB2, SGCG, SHISA2, SIAH3, SKA3, SLC25A15, SLC25A30, SLC46A3, SLC7A1,
SMAD9, SOHLH2, SPART, SPATA13, SPRYD7, STARD13, STOML3, SUCLA2, SUGT1, SUPT20H, TDRD3, TEX26, THSD1, TNFRSF19, TNFSF11, TPT1, TPT1P8, TPTE, TPTE2, TRIM13, TRPC4, TSC22D1, TTL, TUBA3C, TUBA3D,
UBL3, UFM1, URAD, USP12, USPL1, UTP14A, UTP14C, VPS36, VWA8, WASF3, WBP4, WDFY2, XPO4, ZAR1L, ZC3H13, ZDHHC20, ZMYM2, ZMYM5
